Migraine Disorders
Homo sapiens, Enrichr library DisGeNET

Set type: genes associated with a disease
Resource: https://www.disgenet.org

Genes (289):
ACE, ACE2, ACVRL1, ADA2, ADARB1, ADARB2, ADCYAP1, ADCYAP1R1, ADH1B, ADORA2A, AGT, AGTR1, AIP, AJAP1, AKR1A1, AMACR, ANK3, ANKK1, AOC1, APOE, APP, AQP4, ASTN2, ATP1A2, ATP5MK,
BACE1, BAZ1B, BDNF, C3, C4A, CA14, CACNA1A, CACNA1C, CACNA1E, CALCA, CAPN3, CARF, CCL2, CCR1, CCR2, CFDP1, CLCN1, CLVS1, CNNM2, COMT, CSAD, CSNK1D, CTLA4, CX3CR1, CXCR4,
CYP19A1, CYP2D6, DAO, DBH, DCLRE1C, DRD2, DRD3, DRD4, DRD5, DUSP2, EDN1, EDNRA, EDNRB, ENG, EPCAM, ERAP1, ESD, ESR1, ESR2, F2, F5, FAN1, FAS, FBN2, FHL5,
FMR1, FSHR, GABRA3, GABRQ, GAL, GATA1, GATA2, GC, GCH1, GDF2, GEM, GNAS, GNB3, GPR101, GRIA1, GRIA2, GRIA3, GRIA4, GRIN2B, GSTM1, GSTM2, GUCY2D, HAUS1, HCRT, HCRTR1,
HCRTR2, HEPH, HFE, HJURP, HLA-B, HLA-DRB1, HNMT, HPSE, HPSE2, HTR1A, HTR1B, HTR1D, HTR2A, HTR2C, HTR7, IL10, IL12A, IL12A-AS1, IL12B, IL1A, IL23R, IL9, INPP5A, INSR, IRAG1,
KCNA3, KCNAB3, KCNG4, KCNK18, KCNK5, KCNN3, KLF6, KLRC4, KRAS, LEPROTL1, LRP1, LTA, MAOA, MEF2D, MEFV, MFN1, MGR6, MIR34A, MIR382, MLH1, MLH3, MLX, MMP16, MMP17, MMP3,
MMP9, MPPED2, MRPL37, MSH2, MSH6, MT-CO1, MT-CO2, MT-CO3, MT-CYB, MT-ND1, MT-ND4, MT-ND5, MT-ND6, MT-TC, MT-TF, MT-TH, MT-TK, MT-TL1, MT-TQ, MT-TS1, MT-TS2, MT-TV, MT-TW, MTDH, MTHFD1,
MTHFR, MTR, MTRR, MVK, NBEA, NES, NF2, NLRC4, NLRP3, NNMT, NOS1, NOS2, NOS3, NOTCH3, NOTCH4, NTSR1, OPRM1, PDE5A, PDGFB, PEX11B, PGK1, PGR, PHACTR1, PIK3CA, PLCE1,
PMS1, PMS2, POLG, PON1, PPOX, PRDM16, PRKG1, PRNP, PRRT2, PSMG1, PTGS2, PTPRC, RAMP1, RBM45, REN, RNASE2, RNF213, RPL11, RPL15, RPL18, RPL26, RPL27, RPL35, RPL35A, RPL5,
RPS10, RPS17, RPS19, RPS24, RPS26, RPS27, RPS28, RPS29, RPS7, RYR2, S100A12, SCN1A, SCN8A, SLC1A3, SLC24A3, SLC4A4, SLC6A19, SLC6A3, SLC6A4, SMAD4, SMARCB1, SOD1, SOD2, SPAST, STAT4,
STATH, STX1A, SUGCT, SYNE1, TAB2, TAC1, TBATA, TBPL1, TGFB1, TGFBI, TGFBR2, TH, TLR4, TNF, TNXB, TPH2, TREX1, TRPA1, TRPM8, TRPV1, TRPV3, TSPAN2, TSR2, TWNK, TYMS,
TYRP1, UBAC2, UTS2, VEGFA, VHL, VIP, VIPR1, VIPR2, VWA8, VWF, WAPL, WDR12, YAP1, ZMYND8
